Organism: Homo sapiens
Source: PTMsigDB
Category: disease-associated sites curated by PhosphoSitePlus

Proteins with sites that go up (13):
- ESR1 (estrogen receptor 1): S212 up; PMID 34157297
- NR1H4 (nuclear receptor subfamily 1 group H member 4): K227-ac up; K167-ac up
- IRS1 (insulin receptor substrate 1): S636 up; S1101 up; PMID 12765939, 17709744
- KAT2A (lysine acetyltransferase 2A): T272 up; S372 up; PMID 24870244
- PRKAA1 (protein kinase AMP-activated catalytic subunit alpha 1): T183 up; PMID 20938636
- RORA (RAR related orphan receptor A): S100 up; PMID 34157297
- MAPK3 (mitogen-activated protein kinase 3): T202 up; Y204 up; PMID 12765939
- MAPK1 (mitogen-activated protein kinase 1): T185 up; Y187 up; PMID 12765939
- NUP62 (nucleoporin 62): S272 up; T269 up; PMID 30401435
- MAPT (microtubule associated protein tau): S199 up; S202 up; S214 up; S262 up; T181 up; T217 up; S396 up; S404 up; S422 up; PMID 19659459, 33890983
- RPS6KB1 (ribosomal protein S6 kinase B1): T412 up; PMID 17709744
- ATP5F1B (ATP synthase F1 subunit beta): Y361 up; T213 up; PMID 20012595
- MAPK8 (mitogen-activated protein kinase 8): T183 up; Y185 up; PMID 21931634

Proteins with sites that go down (3):
- AKT1 (AKT serine/threonine kinase 1): T308 down; PMID 20938636, 15919790
- TBC1D4 (TBC1 domain family member 4): S588 down; S751 down; S318 down; PMID 20938636
- GSK3B (glycogen synthase kinase 3 beta): S9 down; PMID 15033922

Signature: type 2 diabetes
